Gene list: CBC2202 (RXRB)
Species: Homo sapiens
Database: Harmonizome dataset NURSA Protein Complexes
Set type: protein complex
Association: protein-protein complex associations by identification of protein in complex recovered using IP-MS
Measurement: protein complex by immuno-precipitation followed by mass spectrometry

Genes (95):
- ACTG1 (actin gamma 1)
- ACTG2 (actin gamma 2, smooth muscle)
- AMBRA1 (autophagy and beclin 1 regulator 1)
- AMPD2 (adenosine monophosphate deaminase 2)
- ANKRD62 (ankyrin repeat domain 62)
- ATXN2L (ataxin 2 like)
- BTBD8 (BTB domain containing 8)
- C4B (complement C4B (Chido/Rodgers blood group))
- CHTOP (chromatin target of PRMT1)
- CPSF1 (cleavage and polyadenylation specific factor 1)
- CPSF3 (cleavage and polyadenylation specific factor 3)
- CSTF1 (cleavage stimulation factor subunit 1)
- CSTF2 (cleavage stimulation factor subunit 2)
- CSTF2T (cleavage stimulation factor subunit 2 tau variant)
- CSTF3 (cleavage stimulation factor subunit 3)
- DCD (dermcidin)
- DDX17 (DEAD-box helicase 17)
- DDX39A (DExD-box helicase 39A)
- DNM2 (dynamin 2)
- DSP (desmoplakin)
- EEF1A1 (eukaryotic translation elongation factor 1 alpha 1)
- EIF4A2 (eukaryotic translation initiation factor 4A2)
- ELOC (elongin C)
- FIP1L1 (factor interacting with PAPOLA and CPSF1)
- GFPT1 (glutamine--fructose-6-phosphate transaminase 1)
- GTF2I (general transcription factor IIi)
- GTF3C5 (general transcription factor IIIC subunit 5)
- HDAC1 (histone deacetylase 1)
- HDAC2 (histone deacetylase 2)
- HELZ (helicase with zinc finger)
- HNRNPA3 (heterogeneous nuclear ribonucleoprotein A3)
- HNRNPC (heterogeneous nuclear ribonucleoprotein C)
- HNRNPF (heterogeneous nuclear ribonucleoprotein F)
- HNRNPK (heterogeneous nuclear ribonucleoprotein K)
- HNRNPR (heterogeneous nuclear ribonucleoprotein R)
- HNRNPU (heterogeneous nuclear ribonucleoprotein U)
- HNRNPUL2 (heterogeneous nuclear ribonucleoprotein U like 2)
- HSPA1B (heat shock protein family A (Hsp70) member 1B)
- HSPA1L (heat shock protein family A (Hsp70) member 1 like)
- HSPA2 (heat shock protein family A (Hsp70) member 2)
- HSPA5 (heat shock protein family A (Hsp70) member 5)
- HSPA6 (heat shock protein family A (Hsp70) member 6)
- HSPA8 (heat shock protein family A (Hsp70) member 8)
- HSPB1 (heat shock protein family B (small) member 1)
- HYOU1 (hypoxia up-regulated 1)
- LMNA (lamin A/C)
- LONP1 (lon peptidase 1, mitochondrial)
- MAGEE1 (MAGE family member E1)
- MAPRE2 (microtubule associated protein RP/EB family member 2)
- MATR3 (matrin 3)
- MCUR1 (mitochondrial calcium uniporter regulator 1)
- MKI67 (marker of proliferation Ki-67)
- MUTYH (mutY DNA glycosylase)
- NADSYN1 (NAD synthetase 1)
- NAT10 (N-acetyltransferase 10)
- NCOA5 (nuclear receptor coactivator 5)
- NHP2 (NHP2 ribonucleoprotein)
- NOLC1 (nucleolar and coiled-body phosphoprotein 1)
- NOP10 (NOP10 ribonucleoprotein)
- NUMA1 (nuclear mitotic apparatus protein 1)
- PC (pyruvate carboxylase)
- PCBP1 (poly(rC) binding protein 1)
- PCBP2 (poly(rC) binding protein 2)
- PCBP3 (poly(rC) binding protein 3)
- PM20D2 (peptidase M20 domain containing 2)
- POLR1A (RNA polymerase I subunit A)
- POLR1B (RNA polymerase I subunit B)
- RBM12B (RNA binding motif protein 12B)
- RBM15 (RNA binding motif protein 15)
- RBMX (RNA binding motif protein X-linked)
- RFC2 (replication factor C subunit 2)
- RFWD3 (ring finger and WD repeat domain 3)
- RIF1 (replication timing regulatory factor 1)
- RUVBL1 (RuvB like AAA ATPase 1)
- RUVBL2 (RuvB like AAA ATPase 2)
- SAFB (scaffold attachment factor B)
- SAFB2 (scaffold attachment factor B2)
- SCYL1 (SCY1 like pseudokinase 1)
- SLTM (SAFB like transcription modulator)
- SYMPK (symplekin scaffold protein)
- SYNE2 (spectrin repeat containing nuclear envelope protein 2)
- TCOF1 (treacle ribosome biogenesis factor 1)
- TJAP1 (tight junction associated protein 1)
- TOP1 (DNA topoisomerase I)
- TOP2A (DNA topoisomerase II alpha)
- TUBA1C (tubulin alpha 1c)
- TUBA3E (tubulin alpha 3e)
- TUBB (tubulin beta class I)
- TUBB2A (tubulin beta 2A class IIa)
- TUBB4B (tubulin beta 4B class IVb)
- TUBB6 (tubulin beta 6 class V)
- TUBGCP2 (tubulin gamma complex component 2)
- WASHC2A (WASH complex subunit 2A)
- ZNF148 (zinc finger protein 148)
- ZNF326 (zinc finger protein 326)
